GO term: 3 iron, 4 sulfur cluster binding
Species: Pseudomonas aeruginosa PAO1
Database: Gene Ontology annotations
Description: Binding to a 3 iron, 4 sulfur (3Fe-4S) cluster; this cluster consists of three iron atoms, with the inorganic sulfur atoms found between the irons and acting as bridging ligands. It is essentially a 4Fe-4S cluster with one iron missing.
Identifier: GO:0051538
Synonyms: 3 Fe 4 S cluster binding; 3 iron, 4 sulphur cluster binding; 3Fe-4S cluster binding; iron-sulfur cluster 3Fe-4S binding; iron-sulphur cluster 3Fe-4S binding; triiron tetrasulfide cluster binding
Parent terms: is a iron-sulfur cluster binding
Aspect: molecular function
Evidence codes: ISS sequence or structural similarity

Genes annotated directly (1):
- sdhB (succinate dehydrogenase iron-sulfur subunit): enables, ISS PMID:2987254
